# Fatty Acid Metabolism

Organism: Homo sapiens
Source: PathWhiz, Enrichment Map gene sets

Genes (14):
- ACADL (acyl-CoA dehydrogenase long chain)
- ECHS1 (enoyl-CoA hydratase, short chain 1)
- ACADS (acyl-CoA dehydrogenase short chain)
- ACAA2 (acetyl-CoA acyltransferase 2)
- CPT1A (carnitine palmitoyltransferase 1A)
- ACAT1 (acetyl-CoA acetyltransferase 1)
- ACADVL (acyl-CoA dehydrogenase very long chain)
- GCDH (glutaryl-CoA dehydrogenase)
- CPT2 (carnitine palmitoyltransferase 2)
- ACADSB (acyl-CoA dehydrogenase short/branched chain)
- ACSL1 (acyl-CoA synthetase long chain family member 1)
- HADHA (hydroxyacyl-CoA dehydrogenase trifunctional multienzyme complex subunit alpha)
- HADHB (hydroxyacyl-CoA dehydrogenase trifunctional multienzyme complex subunit beta)
- ACADM (acyl-CoA dehydrogenase medium chain)

Identifier: PW000023
